cholesterol efflux
Homo sapiens, Harmonizome dataset GO Biological Process Annotations

The directed movement of cholesterol, cholest-5-en-3-beta-ol, out of a cell or organelle. (Gene Ontology, GO_0033344)

Link: http://amigo.geneontology.org/amigo/term/GO:0033344
Set type: biological process
Association: gene-biological process associations from curated gene annotations
Measurement: association by literature curation

Genes (25):
- ABCA1 (ATP binding cassette subfamily A member 1)
- ABCA13 (ATP binding cassette subfamily A member 13)
- ABCA4 (ATP binding cassette subfamily A member 4)
- ABCA5 (ATP binding cassette subfamily A member 5)
- ABCA7 (ATP binding cassette subfamily A member 7)
- ABCG1 (ATP binding cassette subfamily G member 1)
- ABCG4 (ATP binding cassette subfamily G member 4)
- ABCG5 (ATP binding cassette subfamily G member 5)
- ABCG8 (ATP binding cassette subfamily G member 8)
- APOA1 (apolipoprotein A1)
- APOA2 (apolipoprotein A2)
- APOA5 (apolipoprotein A5)
- APOB (apolipoprotein B)
- APOC1 (apolipoprotein C1)
- APOC2 (apolipoprotein C2)
- APOC3 (apolipoprotein C3)
- APOE (apolipoprotein E)
- APOF (apolipoprotein F)
- APOM (apolipoprotein M)
- NPC1 (NPC intracellular cholesterol transporter 1)
- NPC2 (NPC intracellular cholesterol transporter 2)
- SCARB1 (scavenger receptor class B member 1)
- SOAT1 (sterol O-acyltransferase 1)
- SOAT2 (sterol O-acyltransferase 2)
- STX12 (syntaxin 12)
